Panel: Breast Cancer
Organism: Homo sapiens
Source: PanelApp Australia gene panels (green: diagnostic grade; amber: borderline; red: low evidence)
This panel contains genes associated with breast cancer. Further information on the testing criteria for breast cancer can be found at eviQ: https://www.eviq.org.au/cancer-genetics/adult/genetic-testing-using-cancer-gene-panels/3413-breast-cancer-panel-testing Only ‘Green’ genes should be tested and analysed for clinical testing, as they have sufficient peer-reviewed published evidence of association with breast cancer and are clinically actionable for diagnostic and/or predictive genetic testing. Ensure testing includes copy number variant (CNV) analysis, as CNVs contribute to a clinically significant proportion of pathogenic variants associated with familial risk of cancer. This panel has been compared against the Genomics England PanelApp and aligned with any assessments by ClinGen. This panel has been developed under the guidance of experts in cancer genetics (Dr Helen Mar Fan and Dr Nicola Poplawski).
Parent terms: is a Cancer Predisposition

Genes on the panel (29):
- BRCA1 (BRCA1 DNA repair associated): green, (monoallelic; Breast cancer, MONDO:0007254; BRCA1-related cancer predisposition, MONDO:0700268)
- MSH2 (mutS homolog 2): red, (monoallelic; Hereditary breast carcinoma, MONDO:0016419)
- RAD50 (RAD50 double strand break repair protein): red, (monoallelic; Hereditary breast carcinoma, MONDO:0016419)
- SLX4 (SLX4 structure-specific endonuclease subunit): red, (monoallelic; Hereditary breast carcinoma, MONDO:0016419)
- MUTYH (mutY DNA glycosylase): red, (both monoallelic and biallelic; Hereditary breast carcinoma, MONDO:0016419)
- EPCAM (epithelial cell adhesion molecule): red, (monoallelic; Hereditary breast carcinoma, MONDO:0016419)
- TP53 (tumor protein p53): green, (monoallelic; Breast cancer, MONDO:0007254; Li-Fraumeni syndrome, MONDO:0018875)
- CDH1 (cadherin 1): green, (monoallelic; Breast cancer, MONDO:0007254; CDH1-related diffuse gastric and lobular breast cancer syndrome, MONDO:0100488)
- BARD1 (BRCA1 associated RING domain 1): green, (monoallelic; Breast cancer, MONDO:0007254; BARD1-related cancer predisposition, MONDO:0700267)
- ATM (ATM serine/threonine kinase): green, (monoallelic; Breast cancer, MONDO:0007254; ATM-related cancer predisposition, MONDO:0700270)
- NBN (nibrin): red, (monoallelic; Hereditary breast carcinoma, MONDO:0016419)
- MSH6 (mutS homolog 6): red, (monoallelic; Hereditary breast carcinoma, MONDO:0016419)
- GEN1 (GEN1 structure-specific endonuclease): red, (monoallelic; Hereditary breast carcinoma, MONDO:0016419)
- MRE11 (MRE11 double strand break repair nuclease): red, (monoallelic; Hereditary breast carcinoma, MONDO:0016419)
- PTEN (phosphatase and tensin homolog): green, (monoallelic; Breast cancer, MONDO:0007254; PTEN hamartoma tumor syndrome, MONDO:0017623)
- RAD51C (RAD51 paralog C): green, (monoallelic; Breast cancer, MONDO:0007254; RAD51C-related cancer predisposition, MONDO:0700273)
- XRCC2 (X-ray repair cross complementing 2): red, (monoallelic; Hereditary breast carcinoma, MONDO:0016419)
- STK11 (serine/threonine kinase 11): green, (monoallelic; Breast cancer, MONDO:0007254; Peutz-Jeghers syndrome, MONDO:0008280)
- PIK3CA (phosphatidylinositol-4,5-bisphosphate 3-kinase catalytic subunit alpha): red, (monoallelic; Hereditary breast carcinoma, MONDO:0016419)
- PMS2 (PMS1 homolog 2, mismatch repair system component): red, (monoallelic; Hereditary breast carcinoma, MONDO:0016419)
- RAD51D (RAD51 paralog D): green, (monoallelic; Breast cancer, MONDO:0007254; RAD51D-related cancer predisposition, MONDO:0700274)
- BRCA2 (BRCA2 DNA repair associated): green, (monoallelic; Breast cancer, MONDO:0007254; BRCA2-related cancer predisposition, MONDO:0700269)
- MLH1 (mutL homolog 1): red, (monoallelic; Hereditary breast carcinoma, MONDO:0016419)
- BRIP1 (BRCA1 interacting DNA helicase 1): red, (monoallelic; Hereditary breast carcinoma  MONDO:0016419)
- NF1 (neurofibromin 1): green, (monoallelic; Breast cancer, MONDO:0007254; Neurofibromatosis type 1, MONDO:0018975)
- RINT1 (RAD50 interactor 1): red, (monoallelic; Hereditary breast carcinoma, MONDO:0016419)
- CHEK2 (checkpoint kinase 2): green, (monoallelic; Breast cancer, MONDO:0007254; CHEK2-related cancer predisposition, MONDO:0700271)
- PALB2 (partner and localizer of BRCA2): green, (monoallelic; Breast cancer, MONDO:0007254; PALB2-related cancer predisposition, MONDO:0700272)
- RECQL (RecQ like helicase): red, (monoallelic; Hereditary breast carcinoma, MONDO:0016419)
